CPLX4 (Homo sapiens): relations recorded in curated interaction databases

CPLX4 interacts with ACTA2 (IntAct/BioGRID) [PMID 28514442, 33961781]; ADIPOQ (IntAct/BioGRID) [PMID 32296183]; AGTRAP (IntAct/BioGRID) [PMID 32296183]; AIG1 (IntAct/BioGRID) [PMID 32296183]; AOC3 (IntAct/BioGRID) [PMID 32296183]; APOD (IntAct/BioGRID) [PMID 32296183]; AQP1 (IntAct/BioGRID) [PMID 32296183]; AQP9 (IntAct/BioGRID) [PMID 32296183]; ASGR1 (IntAct/BioGRID) [PMID 32296183]; ATP6V0C (IntAct/BioGRID) [PMID 32296183]; BNIP2 (IntAct/BioGRID) [PMID 32296183]; C14orf180 (IntAct/BioGRID) [PMID 32296183]; C1GALT1 (BioGRID) [PMID 32296183]; C3orf52 (IntAct/BioGRID) [PMID 32296183]; C5 (IntAct/BioGRID) [PMID 32296183]; CACNG1 (IntAct/BioGRID) [PMID 32296183]; CBX5 (IntAct/BioGRID) [PMID 28514442, 33961781]; CCL4L1 (IntAct/BioGRID) [PMID 32296183]; CCL4L2 (IntAct/BioGRID) [PMID 32296183]; CD81 (IntAct/BioGRID) [PMID 32296183]; CDIPT (IntAct/BioGRID) [PMID 32296183]; CDS2 (IntAct/BioGRID) [PMID 32296183]; CLDND2 (IntAct/BioGRID) [PMID 32296183]; CLEC4G (IntAct/BioGRID) [PMID 32296183]; CLN6 (IntAct/BioGRID) [PMID 32296183].
CPLX4 interacts with CMTM5 (IntAct/BioGRID) [PMID 32296183]; CNIH1 (IntAct/BioGRID) [PMID 32296183]; CST1 (IntAct/BioGRID) [PMID 28514442, 33961781]; CTSA (BioGRID) [PMID 32296183]; CTXN3 (IntAct/BioGRID) [PMID 32296183]; CYB5B (IntAct/BioGRID) [PMID 32296183]; CYBC1 (IntAct/BioGRID) [PMID 32296183]; CYP4F2 (IntAct/BioGRID) [PMID 32296183]; DEFB127 (IntAct/BioGRID) [PMID 32296183]; EFHD1 (IntAct/BioGRID) [PMID 28514442, 33961781]; EMD (IntAct/BioGRID) [PMID 32296183]; GAD2 (IntAct/BioGRID) [PMID 32296183]; GIMAP1 (IntAct/BioGRID) [PMID 32296183]; GRM2 (IntAct/BioGRID) [PMID 32296183]; HACD1 (IntAct/BioGRID) [PMID 32296183]; HHATL (IntAct/BioGRID) [PMID 32296183]; HMOX1 (IntAct/BioGRID) [PMID 32296183]; HSPA8 (IntAct/BioGRID) [PMID 28514442]; INSIG2 (IntAct/BioGRID) [PMID 32296183]; IPPK (IntAct/BioGRID) [PMID 28514442, 33961781]; LPAR3 (IntAct/BioGRID) [PMID 32296183]; MAL (IntAct/BioGRID) [PMID 32296183]; MALL (IntAct/BioGRID) [PMID 32296183]; MAN2B2 (IntAct/BioGRID) [PMID 32296183]; MAPK3 (IntAct/BioGRID) [PMID 28514442, 33961781].
CPLX4 interacts with MGAM (IntAct/BioGRID) [PMID 32296183]; MICU2 (IntAct/BioGRID) [PMID 28514442, 33961781]; NINJ2 (IntAct/BioGRID) [PMID 32296183]; NRM (IntAct/BioGRID) [PMID 32296183]; ORMDL1 (IntAct/BioGRID) [PMID 32296183]; PGAP2 (IntAct/BioGRID) [PMID 32296183]; PLN (IntAct/BioGRID) [PMID 32296183]; PLP2 (IntAct/BioGRID) [PMID 32296183]; PLPP4 (IntAct/BioGRID) [PMID 32296183]; PNLIPRP1 (IntAct/BioGRID) [PMID 32296183]; PTPN9 (IntAct/BioGRID) [PMID 32296183]; RTP2 (IntAct/BioGRID) [PMID 32296183]; SEC22B (IntAct/BioGRID) [PMID 32296183]; SELENOK (IntAct/BioGRID) [PMID 32296183]; SFTPC (IntAct/BioGRID) [PMID 32296183]; SLC30A2 (IntAct/BioGRID) [PMID 32296183]; SLC30A8 (IntAct/BioGRID) [PMID 32296183]; SLC35A1 (IntAct/BioGRID) [PMID 32296183]; SLC35A4 (IntAct/BioGRID) [PMID 32296183]; SLC35B4 (IntAct/BioGRID) [PMID 32296183]; SLC38A7 (IntAct/BioGRID) [PMID 32296183]; SLC39A9 (IntAct/BioGRID) [PMID 32296183]; SMCO4 (IntAct/BioGRID) [PMID 32296183]; SPTB (IntAct/BioGRID) [PMID 28514442, 33961781]; STX3 (IntAct/BioGRID) [PMID 32296183].
CPLX4 interacts with STX8 (IntAct/BioGRID) [PMID 32296183]; SYNJ2BP (IntAct/BioGRID) [PMID 32296183]; TF (IntAct/BioGRID) [PMID 32296183]; TMEM120B (IntAct/BioGRID) [PMID 32296183]; TMEM14A (IntAct/BioGRID) [PMID 32296183]; TMEM14B (IntAct/BioGRID) [PMID 32296183]; TMEM19 (IntAct/BioGRID) [PMID 32296183]; TMEM201 (IntAct/BioGRID) [PMID 32296183]; TMEM203 (IntAct/BioGRID) [PMID 32296183]; TMEM218 (IntAct/BioGRID) [PMID 32296183]; TMEM229B (IntAct/BioGRID) [PMID 32296183]; TMEM243 (IntAct/BioGRID) [PMID 32296183]; TMEM254 (IntAct/BioGRID) [PMID 32296183]; TMEM267 (IntAct/BioGRID) [PMID 32296183]; TMEM60 (IntAct/BioGRID) [PMID 32296183]; TMEM79 (IntAct/BioGRID) [PMID 32296183]; TMEM86A (IntAct/BioGRID) [PMID 32296183]; TMEM97 (IntAct/BioGRID) [PMID 32296183]; TRAF3IP3 (IntAct/BioGRID) [PMID 32296183]; TSPO2 (IntAct/BioGRID) [PMID 32296183]; UBIAD1 (IntAct/BioGRID) [PMID 32296183]; VAMP4 (IntAct/BioGRID) [PMID 32296183]; VAMP5 (IntAct/BioGRID) [PMID 32296183]; VKORC1 (IntAct/BioGRID) [PMID 32296183]; WFDC2 (IntAct/BioGRID) [PMID 32296183].
CPLX4 interacts with YIPF6 (IntAct/BioGRID) [PMID 32296183]; ZFPL1 (IntAct/BioGRID) [PMID 32296183].
CPLX4 is in a complex with CPLX1 (CORUM) [PMID 15911881]; CPLX3 (CORUM) [PMID 15911881]; SNAP25 (CORUM) [PMID 15911881]; STX1A (CORUM) [PMID 15911881]; STX3 (CORUM) [PMID 15911881]; VAMP2 (CORUM) [PMID 15911881].